# GOBP_ADENOSINE_TO_INOSINE_EDITING

Organism: Homo sapiens
Source: MSigDB 2026.2.Hs, GO biological process

adenosine to inosine editing

Members (7):
- ADAD1 (adenosine deaminase domain containing 1)
- ADAD2 (adenosine deaminase domain containing 2)
- ADAR (adenosine deaminase RNA specific)
- ADARB1 (adenosine deaminase RNA specific B1)
- ADARB2 (adenosine deaminase RNA specific B2 (inactive))
- ADAT2 (adenosine deaminase tRNA specific 2)
- ADAT3 (adenosine deaminase tRNA specific 3)

Exact source: GO:0006382
